GO term: urease complex
Species: Aspergillus nidulans FGSC A4
Database: Gene Ontology annotations
Description: A multiprotein nickel-containing complex that possesses urease activity (catalysis of the hydrolysis of urea to ammonia and carbon dioxide).
Identifier: GO:0035550
Parent terms: is a catalytic complex; part of cytoplasm
Aspect: cellular component
Evidence codes: IEA electronic annotation

Genes annotated directly (1):
- ANIA_10079 (urease Ure): part of, IEA
